# decreased susceptibility to type IV hypersensitivity reaction

Organism: Mus musculus
Source: Mouse Genome Informatics, Mammalian Phenotype annotations of single-gene genotypes

less likelihood of or resistance to developing an antigen-elicited cellular immune reaction that results in tissue damage, but does not require Ab participation; the response is seen at the area of contact

Genes whose perturbation gives this phenotype (60):
- Ptger1 (prostaglandin E receptor 1 (subtype EP1)): Ptger1<tm1Sna>/Ptger1<tm1Sna> PMID:17967902
- Nlrp12 (NLR family, pyrin domain containing 12): Nlrp12<tm1Jpyt>/Nlrp12<tm1Jpyt> PMID:20861349
- H2-DMa (histocompatibility 2, class II, locus DMa): H2-DMa<tm1Luc>/H2-DMa<tm1Luc> PMID:11937578
- Relb (Relb proto-oncogene, NFKB subunit): Relb<tm1Brv>/Relb<tm1Brv> PMID:7834753
- Mmp19 (matrix metallopeptidase 19): Mmp19<tm1Rase>/Mmp19<tm1Rase> PMID:18523579
- Tyrobp (TYRO protein tyrosine kinase binding protein): Tyrobp<tm1.1Viv>/Tyrobp<tm1.1Viv> PMID:11021533
- Sbsn (suprabasin): Sbsn<em1Ham>/Sbsn<em1Ham> PMID:32884021
- Il12b (interleukin 12b): Il12b<tm1Jm>/Il12b<tm1Jm> PMID:17351619; Il12b<tm1Jm>/Il12b<tm1Jm> PMID:8766560
- Ptgdr2 (prostaglandin D2 receptor 2): Ptgdr2<tm1Tasa>/Ptgdr2<tm1Tasa> PMID:16888024
- Ido1 (indoleamine 2,3-dioxygenase 1): Ido1<tm1Alm>/Ido1<tm1Alm> PMID:24402311
- Fcer1g (Fc receptor, IgE, high affinity I, gamma polypeptide): Fcer1g<tm1Tks>/Fcer1g<tm1Tks> PMID:10843660
- Ptger4 (prostaglandin E receptor 4 (subtype EP4)): Ptger4<tm1Sna>/Ptger4<tm1Sna> PMID:12740571
- Cd207 (CD207 antigen): Cd207<tm1(Hbegf/EGFP)Bjec>/Cd207<+> PMID:15897263
- Il34 (interleukin 34): Il34<tm1b(EUCOMM)Wtsi>/Il34<tm1b(EUCOMM)Wtsi> PMID:22729249
- Icam1 (intercellular adhesion molecule 1): Icam1<tm1Bay>/Icam1<tm1Bay> PMID:8104338; Icam1<tm1Jcgr>/Icam1<tm1Jcgr> PMID:7911822
- Fut7 (fucosyltransferase 7): Fut7<tm1Jbl>/Fut7<tm1Jbl> PMID:11535629
- Npy1r (neuropeptide Y receptor Y1): Npy1r<tm1.1Wpg>/Npy1r<tm1.1Wpg> PMID:16330815
- Cd83 (CD83 antigen): Cd83<tm1Tft>/Cd83<tm1Tft> PMID:11955430; Cd83<lcd4>/Cd83<lcd4> PMID:15322158
- Naaa (N-acylethanolamine acid amidase): Naaa<tm1a(KOMP)Wtsi>/Naaa<tm1a(KOMP)Wtsi> PMID:29054595
- Il12a (interleukin 12a): Il12a<tm1Jm>/Il12a<tm1Jm> PMID:8766560
- Cebpb (CCAAT/enhancer binding protein beta): Cebpb<tm1Vpo>/Cebpb<tm1Vpo> PMID:7744000
- Il1b (interleukin 1 beta): Il1b<tm1Dch>/Il1b<tm1Dch> PMID:8666901
- Spp1 (secreted phosphoprotein 1): Spp1<tm1Rit>/Spp1<tm1Rit> PMID:10657301
- Il3 (interleukin 3): Il3<tm1Glli>/Il3<tm1Glli> PMID:9446636
- Ccr7 (C-C motif chemokine receptor 7): Ccr7<tm1Rfor>/Ccr7<tm1Rfor> PMID:10520991
- Ccl17 (C-C motif chemokine ligand 17): Ccl17<tm1.1Ifo>/Ccl17<tm1.1Ifo> PMID:12615900
- Sema4a (sema domain, immunoglobulin domain (Ig), transmembrane domain (TM) and short cytoplasmic domain, (semaphorin) 4A): Sema4a<tm1Kik>/Sema4a<tm1Kik> PMID:15780988
- Itgb2 (integrin beta 2): Itgb2<tm2Bay>/Itgb2<tm2Bay> PMID:14634077
- Ido2 (indoleamine 2,3-dioxygenase 2): Ido2<tm1.2Gcp>/Ido2<tm1.2Gcp> PMID:24402311; Ido2<em1Lamn>/Ido2<em1Lamn> PMID:34965962; Ido2<em2Lamn>/Ido2<em2Lamn> PMID:34965962
- Ahr (aryl-hydrocarbon receptor): Ahr<tm1Bra>/Ahr<tm1Bra> PMID:19454665
- Selp (selectin, platelet): Selp<tm1Bay>/Selp<tm1Bay> PMID:17456770
- Rag2 (recombination activating gene 2): Rag2<tm1Fwa>/Rag2<tm1Fwa> PMID:20937871
- Il1r1 (interleukin 1 receptor, type I): Il1r1<tm1Roml>/Il1r1<tm1Roml> PMID:9278338
- Il15 (interleukin 15): Il15<tm1Imx>/Il15<tm1Imx> PMID:14635060
- Cd28 (CD28 antigen): Cd28<tm1Pjl>/Cd28<tm1Pjl> PMID:12752681
- Mmp3 (matrix metallopeptidase 3): Mmp3<tm1Mrl>/Mmp3<tm1Mrl> PMID:10359808
- Eef1a2 (eukaryotic translation elongation factor 1 alpha 2): Eef1a2<wst>/Eef1a2<wst> PMID:7078649
- Clec4e (C-type lectin domain family 4, member e): Clec4e<tm1Tks>/Clec4e<tm1Tks> PMID:23602766
- Cxcl10 (C-X-C motif chemokine ligand 10): Cxcl10<tm1Adl>/Cxcl10<tm1Adl> PMID:11907072
- Clec4d (C-type lectin domain family 4, member d): Clec4d<tm1.1Shoy>/Clec4d<tm1.1Shoy> PMID:23602766
- B4galt1 (UDP-Gal:betaGlcNAc beta 1,4- galactosyltransferase, polypeptide 1): B4galt1<tm1Yiw>/B4galt1<tm1Yiw> PMID:12714507
- Apoe (apolipoprotein E): Apoe<tm1Unc>/Apoe<tm1Unc> PMID:10744782
- Nlrp3 (NLR family, pyrin domain containing 3): Nlrp3<tm1Flv>/Nlrp3<tm1Flv> PMID:16546100
- Ifngr2 (interferon gamma receptor 2): Ifngr2<tm1Pbro>/Ifngr2<tm1Pbro> PMID:9653170
- Trip10 (thyroid hormone receptor interactor 10): Trip10<tm1.1Geha>/Trip10<tm1.1Geha> PMID:20805498
- Ccl5 (C-C motif chemokine ligand 5): Ccl5<tm1Hso>/Ccl5<tm1Hso> PMID:11890717
- Ccl2 (C-C motif chemokine ligand 2): Ccl2<tm1Rol>/Ccl2<tm1Rol> PMID:9463410
- Tnfsf4 (tumor necrosis factor (ligand) superfamily, member 4): Tnfsf4<tm1Sug>/Tnfsf4<tm1Sug> PMID:12555678; Tnfsf4<tm1Shr>/Tnfsf4<tm1Shr> PMID:10626891
- F2rl1 (F2R like trypsin receptor 1): F2rl1<tm1Jkaw>/F2rl1<tm1Jkaw> PMID:11859856
- Pgf (placental growth factor): Pgf<tm1Pec>/Pgf<tm1Pec> PMID:12393422
- Cd44 (CD44 antigen): Cd44<tm2Kmz>/Cd44<tm2Kmz> PMID:16098130
- Ifng (interferon gamma): Ifng<tm1Ts>/Ifng<tm1Ts> PMID:7561104
- Cd74 (CD74 antigen (invariant polypeptide of major histocompatibility complex, class II antigen-associated)): Cd74<tm1Liz>/Cd74<tm1Liz> PMID:11937578
- Ephb6 (Eph receptor B6): Ephb6<tm1Jwu>/Ephb6<tm1Jwu> PMID:15599401
- Pycard (PYD and CARD domain containing): Pycard<tm1Flv>/Pycard<tm1Flv> PMID:16546100
- Il17a (interleukin 17A): Il17a<tm1Yiw>/Il17a<tm1Yiw> PMID:12354389
- Il21r (interleukin 21 receptor): Il21r<tm1Day>/Il21r<tm1Day> PMID:19075398
- Anxa5 (annexin A5): Anxa5<tm1Epo>/Anxa5<tm1Epo> PMID:17005907
- Ighm (immunoglobulin heavy constant mu): Ighm<tm1Cgn>/Ighm<tm1Cgn> PMID:10843660
- Tnf (tumor necrosis factor): Tnf<tm1Gkl>/Tnf<tm1Gkl> PMID:8879212

Identifier: MP:0005616
Synonyms: decreased susceptibility to cell-mediated hypersensitivity; decreased susceptibility to delayed type hypersensitivity; increased resistance to cell-mediated hypersensitivity; increased resistance to delayed type hypersensitivity; increased resistance to type IV hypersensitivity reaction; reduced susceptibility to type IV hypersensitivity reaction
Parent terms: is a abnormal type IV hypersensitivity reaction; is a decreased acute inflammation
